PPP1CC
Homo sapiens, Enrichr library BioPlex 2017

Set type: proteins that physically interact with the named protein or belong to its complex
Resource: http://bioplex.hms.harvard.edu/

Genes (68):
- PPP1CB (protein phosphatase 1 catalytic subunit beta)
- UXT (ubiquitously expressed prefoldin like chaperone)
- KIF18A (kinesin family member 18A)
- KNL1 (kinetochore scaffold 1)
- WBP11 (WW domain binding protein 11)
- PHACTR4 (phosphatase and actin regulator 4)
- RASSF7 (Ras association domain family member 7)
- LMTK2 (lemur tail kinase 2)
- URI1 (URI1 prefoldin like chaperone)
- PPP1R9B (protein phosphatase 1 regulatory subunit 9B)
- POLR3A (RNA polymerase III subunit A)
- PPP1R16B (protein phosphatase 1 regulatory subunit 16B)
- SHOC2 (SHOC2 leucine rich repeat scaffold protein)
- PPP1CA (protein phosphatase 1 catalytic subunit alpha)
- PPP1R2 (protein phosphatase 1 regulatory inhibitor subunit 2)
- RPAP2 (RNA polymerase II associated protein 2)
- NUP153 (nucleoporin 153)
- NDC80 (NDC80 kinetochore complex component)
- CCDC85C (coiled-coil domain containing 85C)
- PPP1R15B (protein phosphatase 1 regulatory subunit 15B)
- CDCA2 (cell division cycle associated 2)
- PMF1 (polyamine modulated factor 1)
- ADISSP (adipose secreted signaling protein)
- PPP1R18 (protein phosphatase 1 regulatory subunit 18)
- KCTD20 (potassium channel tetramerization domain containing 20)
- POLR3B (RNA polymerase III subunit B)
- TP53BP2 (tumor protein p53 binding protein 2)
- PPP1R11 (protein phosphatase 1 regulatory inhibitor subunit 11)
- PLCL2 (phospholipase C like 2)
- SCRIB (scribble planar cell polarity protein)
- CCDC85B (coiled-coil domain containing 85B)
- LENG8 (leukocyte receptor cluster member 8)
- PPP1R3F (protein phosphatase 1 regulatory subunit 3F)
- GYS1 (glycogen synthase 1)
- TANC2 (tetratricopeptide repeat, ankyrin repeat and coiled-coil containing 2)
- DSN1 (DSN1 component of MIS12 kinetochore complex)
- PEAK1 (pseudopodium enriched atypical kinase 1)
- SNCAIP (synuclein alpha interacting protein)
- ZFYVE9 (zinc finger FYVE-type containing 9)
- TPRN (taperin)
- YLPM1 (YLP motif containing 1)
- ERBIN (erbb2 interacting protein)
- RRP1B (ribosomal RNA processing 1B)
- PIH1D1 (PIH1 domain containing 1)
- SH2D4A (SH2 domain containing 4A)
- RASSF8 (Ras association domain family member 8)
- PPP1R7 (protein phosphatase 1 regulatory subunit 7)
- EIF2AK4 (eukaryotic translation initiation factor 2 alpha kinase 4)
- ZFYVE16 (zinc finger FYVE-type containing 16)
- RIF1 (replication timing regulatory factor 1)
- DNAAF10 (dynein axonemal assembly factor 10)
- LRRC1 (leucine rich repeat containing 1)
- PPP1R3B (protein phosphatase 1 regulatory subunit 3B)
- ZWINT (ZW10 interacting kinetochore protein)
- PPP1R8 (protein phosphatase 1 regulatory subunit 8)
- PPP1R9A (protein phosphatase 1 regulatory subunit 9A)
- PPP1R10 (protein phosphatase 1 regulatory subunit 10)
- CNST (consortin, connexin sorting protein)
- KIFBP (kinesin family binding protein)
- CBARP (CACN subunit beta associated regulatory protein)
- PPP1R13B (protein phosphatase 1 regulatory subunit 13B)
- MKI67 (marker of proliferation Ki-67)
- NUF2 (NUF2 component of NDC80 kinetochore complex)
- RPAP3 (RNA polymerase II associated protein 3)
- CSRNP2 (cysteine and serine rich nuclear protein 2)
- PPP1R13L (protein phosphatase 1 regulatory subunit 13 like)
- POLR3E (RNA polymerase III subunit E)
- PDRG1 (p53 and DNA damage regulated 1)
